Gene set: Double-negative T 2 CL0000935
Species: Homo sapiens
Database: Enrichr library Azimuth Cell Types 2021
Set type: marker genes of a cell type
Resource: https://azimuth.hubmapconsortium.org/

Genes (10):
AC004585.1, CAV1, CD27, FGFR1, FXYD2, GPR183, GZMK, MYB, NUCB2, TMSB4X
